SARC9371
Homo sapiens, Harmonizome dataset COSMIC Cell Line Gene Mutation Profiles

cell line derived from -666 (Catalogue of Somatic Mutations In Cancer)

Set type: cell line
Association: gene-cell line associations by mutation of gene in cell line
Measurement: gene mutation by data aggregation

Genes (3070):
A2M, A2ML1, AATF, ABCA1, ABCA10, ABCA12, ABCA13, ABCA2, ABCA4, ABCA9, ABCB1, ABCB11, ABCB5, ABCB6, ABCC10, ABCC11, ABCC6, ABCC9, ABCD4, ABCG5, ABHD16B, ABLIM1, ABLIM2, ACACA, ACACB,
ACAD11, ACADM, ACD, ACE, ACHE, ACIN1, ACKR1, ACKR3, ACLY, ACMSD, ACO1, ACOT12, ACOT7, ACOX2, ACRBP, ACSL5, ACSM1, ACSM2A, ACSM2B, ACSM5, ACSS2, ACSS3, ACTA1, ACTL7B, ACTN2,
ACTN4, ACTR8, ACTRT1, ACVR1, ACVR1B, ADAM15, ADAM18, ADAM19, ADAM2, ADAM20, ADAM21, ADAM23, ADAM28, ADAM29, ADAM7, ADAMDEC1, ADAMTS10, ADAMTS12, ADAMTS13, ADAMTS18, ADAMTS2, ADAMTS20, ADAMTS5, ADAMTS9, ADAMTSL1,
ADAP2, ADARB1, ADARB2, ADCY1, ADCY5, ADCY8, ADD2, ADD3, ADGB, ADGRA3, ADGRB1, ADGRB2, ADGRD2, ADGRE1, ADGRE2, ADGRF1, ADGRF3, ADGRL1, ADGRL2, ADGRL3, ADGRV1, ADH1A, ADIPOR1, ADNP2, ADSS1,
AEBP1, AFAP1L1, AFAP1L2, AFDN, AFF3, AGAP1, AGBL1, AGFG1, AGMO, AGO2, AGO4, AGPS, AGR3, AGXT2, AHDC1, AHNAK, AHNAK2, AHRR, AIF1, AK7, AK9, AKAP13, AKAP6, AKAP8, AKR1B10,
AKR1C4, AKR1C8, AKT1, ALDH18A1, ALDH1A1, ALDH1B1, ALDH1L1, ALDH4A1, ALDH6A1, ALDH9A1, ALDOB, ALG1, ALG10B, ALG8, ALK, ALKBH3, ALMS1, ALOX15, ALOX15B, ALOXE3, ALPG, ALPK1, ALPL, ALPP, ALS2,
AMACR, AMER1, AMER3, AMIGO2, AMOTL2, AMPH, AMZ1, ANGPT1, ANGPT2, ANGPTL5, ANK1, ANK3, ANKEF1, ANKFN1, ANKIB1, ANKK1, ANKMY2, ANKRD13C, ANKRD18A, ANKRD18B, ANKRD24, ANKRD30A, ANKRD30B, ANKRD52, ANKS1B,
ANO1, ANO10, ANO3, ANO9, ANXA13, AOC2, AOX1, AP2B1, AP4E1, APAF1, APBA1, APBA2, APBB1IP, APC, APC2, APMAP, APOB, APOBEC4, APOBR, APOH, ARAP2, ARFGEF1, ARFGEF3, ARG2, ARGLU1,
ARHGAP15, ARHGAP21, ARHGAP22, ARHGAP28, ARHGAP29, ARHGAP39, ARHGAP4, ARHGAP40, ARHGAP44, ARHGAP5, ARHGAP6, ARHGEF10L, ARHGEF15, ARHGEF17, ARHGEF2, ARHGEF26, ARHGEF33, ARHGEF9, ARID1A, ARID1B, ARID4A, ARMC5, ARMCX2, ARNT2, ARPP21,
ARRDC2, ARVCF, ASAP2, ASB15, ASB6, ASB8, ASH1L, ASH2L, ASIC2, ASIC5, ASL, ASPHD1, ASPM, ASTL, ASTN1, ASTN2, ASXL1, ASXL3, ASZ1, ATCAY, ATF6B, ATG14, ATG2A, ATG2B, ATM,
ATOSA, ATP10B, ATP10D, ATP12A, ATP13A3, ATP1A3, ATP2A1, ATP2A3, ATP8A2, ATP8B2, ATP8B4, ATP9A, ATR, ATRIP, ATXN7, ATXN7L1, ATXN7L2, AUH, AVL9, AVPR1B, B3GALT5, B3GLCT, B3GNT3, B4GALNT3, B9D1,
B9D2, BAAT, BACE2, BACH2, BAG3, BAG4, BAIAP2L1, BAIAP3, BANK1, BAZ1A, BAZ1B, BAZ2B, BBX, BCAM, BCAS4, BCL11B, BCL2L12, BCL9, BCLAF1, BCO1, BCO2, BDKRB2, BECN1, BEND2, BEND4,
BEST3, BGN, BICRA, BIRC6, BIRC8, BLM, BLNK, BLTP2, BLTP3B, BMP1, BMP4, BMP5, BMPER, BMS1, BMX, BNC1, BNIP2, BNIP3L, BPIFA1, BPTF, BRAP, BRAT1, BRD10, BRD9, BRDT,
BRICD5, BRINP2, BRINP3, BRIP1, BRMS1, BROX, BRPF1, BRSK2, BRWD3, BSCL2, BSDC1, BSN, BSX, BTC, BTK, BUB1, C1QC, C1QTNF12, C1QTNF2, C1QTNF9, C1QTNF9B, C1R, C2CD3, C5, C6,
C7, CA10, CA7, CA8, CA9, CABS1, CACNA1A, CACNA1B, CACNA1C, CACNA1E, CACNA1G, CACNA1I, CACNA1S, CACNA2D2, CACNA2D4, CACNB2, CACNB4, CACNG4, CAD, CADPS2, CALCR, CALM2, CALML6, CAMK2B, CAMKK2,
CAMTA1, CAPN13, CAPN2, CAPS2, CARD11, CARM1, CARMIL3, CASP2, CASP9, CASTOR1, CATSPER1, CATSPER4, CATSPERB, CATSPERD, CATSPERG, CATSPERT, CBL, CBLB, CBR3, CBX2, CCDC116, CCDC141, CCDC15, CCDC150, CCDC152,
CCDC158, CCDC18, CCDC180, CCDC27, CCDC40, CCDC61, CCDC63, CCDC74A, CCDC83, CCDC85A, CCDC88B, CCDC88C, CCDC89, CCNB2, CCNDBP1, CCNL2, CCR3, CCR5, CCSER2, CCT8L2, CD163, CD163L1, CD19, CD1E, CD2,
CD226, CD244, CD248, CD300C, CD300LD, CD5L, CD70, CD79A, CD84, CDAN1, CDC25B, CDC42BPA, CDC42BPB, CDC42EP3, CDC7, CDCA7L, CDCP1, CDH11, CDH13, CDH17, CDH18, CDH19, CDH20, CDH23, CDH24,
CDH4, CDH6, CDH8, CDH9, CDHR1, CDHR3, CDK5, CDKN2A, CDRT15, CEACAM16, CEACAM18, CEACAM21, CEACAM4, CEACAM6, CEACAM7, CEACAM8, CELF4, CELSR1, CENPE, CEP126, CEP128, CEP164, CEP170B, CEP250, CEP295,
CEP57, CEP76, CEP83, CEP95, CERCAM, CERS5, CES1, CETP, CFAP44, CFAP52, CFAP53, CFAP57, CFAP65, CFAP70, CFDP1, CFH, CFI, CGNL1, CHD4, CHD5, CHD7, CHD8, CHGB, CHMP3, CHRM2,
CHRNA10, CHRNA6, CHRNA7, CHRNB3, CHRNB4, CHRNG, CHST15, CHST9, CIB3, CIBAR2, CILK1, CKAP2, CKM, CLASP1, CLCNKA, CLDN1, CLDN25, CLEC12A, CLEC14A, CLIC1, CLIC5, CLIP1, CLN5, CLPP, CLPTM1L,
CLPX, CLSPN, CLU, CMA1, CMKLR1, CMYA5, CNBD1, CNGA1, CNGA4, CNGB1, CNOT1, CNTN1, CNTN4, CNTN5, CNTN6, CNTNAP1, CNTNAP2, CNTNAP3B, CNTNAP5, COBL, COL10A1, COL12A1, COL18A1, COL19A1, COL1A1,
COL22A1, COL24A1, COL2A1, COL3A1, COL4A1, COL4A4, COL4A5, COL4A6, COL5A1, COL5A2, COL6A3, COL6A5, COL7A1, COL8A1, COL9A2, COMMD8, COPA, COPS2, CORIN, CORO2A, COX11, COX18, COX20, CP, CPA6,
CPED1, CPLX4, CPO, CPSF6, CPVL, CPXM1, CR2, CRMA, CRMP1, CRNN, CRTC1, CRYBG1, CRYBG2, CRYGB, CRYZ, CSE1L, CSMD1, CSMD2, CSMD3, CSPG4, CSPP1, CSRNP1, CTCFL, CTH, CTNNA3,
CTNND2, CTRB2, CTSV, CTTNBP2, CUEDC1, CUTC, CUX1, CWC22, CWF19L2, CWH43, CXCL16, CXCR2, CYB5D2, CYB5R2, CYFIP1, CYFIP2, CYLC1, CYLC2, CYP11B1, CYP1A2, CYP21A2, CYP26A1, CYP2A6, CYP2A7, CYP2C18,
CYP2C8, CYP2C9, CYP2D6, CYP2E1, CYP2J2, CYP2S1, CYP3A4, CYP3A43, CYP4F12, CYP4F2, CYP4F3, CYP4X1, CYP4Z1, CYRIA, CYTIP, DAB1, DAB2IP, DAGLA, DAPK1, DAW1, DAXX, DBF4B, DBR1, DCAF12L1, DCAF15,
DCAF4L2, DCAF6, DCAF8L1, DCC, DCLK2, DCLK3, DCN, DCSTAMP, DCX, DDAH2, DDB1, DDX41, DDX51, DDX52, DDX56, DDX60, DEFB116, DEFB125, DENND2A, DENND3, DENND4A, DENND6A, DERL3, DEUP1, DGAT1,
DGCR2, DGCR8, DGKI, DHRS11, DHRS7B, DHRS7C, DHRS9, DHX34, DHX38, DHX40, DHX58, DIAPH2, DIP2A, DIP2B, DIS3, DISC1, DIXDC1, DLG2, DLG5, DLGAP3, DLGAP4, DLGAP5, DMBT1, DMD, DMKN,
DMRT3, DMXL2, DNAAF1, DNAAF5, DNAH1, DNAH10, DNAH11, DNAH12, DNAH14, DNAH17, DNAH2, DNAH3, DNAH5, DNAH6, DNAH7, DNAH8, DNAH9, DNAJB8, DNAJC11, DNAJC12, DNAJC7, DNER, DNM1, DNM2, DNMBP,
DNMT1, DOCK10, DOCK2, DOCK3, DOCK4, DOCK7, DOCK8, DOK6, DOP1B, DOT1L, DPAGT1, DPP3, DPP4, DPP6, DPYD, DPYSL2, DPYSL5, DRC7, DRD5, DRG2, DSC1, DSCAM, DSCAML1, DSE, DSG1,
DSG2, DSG4, DSP, DST, DTX2, DUOX2, DUSP1, DUSP13B, DUSP22, DVL2, DYNC2H1, DYNC2I2, DYTN, E2F4, E2F7, EBF2, ECEL1, ECM2, ECPAS, ECT2L, EDN3, EEF1DP1, EEF2K, EEPD1, EFCAB8,
EFEMP1, EFHB, EFHC2, EFR3B, EGF, EGFLAM, EGR4, EHBP1, EHD2, EIF1AX, EIF2B4, EIF3E, ELAC2, ELAPOR1, ELAPOR2, ELL, ELMOD1, ELMOD3, ELOVL4, ELOVL7, ELP1, EMC1, EML1, EML5, ENO3,
ENPEP, ENPP4, ENPP5, ENPP6, ENPP7, ENTPD1, ENTPD3, ENTREP2, EP400, EPB41L1, EPB42, EPHA10, EPHA3, EPHA6, EPHA7, EPHB2, EPHB4, EPN1, EPN3, EPPK1, EPYC, ERBB4, ERC2, ERCC4, ERCC5,
ERCC6, ERI3, ERN1, ERN2, ESPL1, ESR1, ESRRB, ESRRG, ESX1, ESYT3, ETFB, EVA1A, EXOC7, EXOG, EXOSC10, EXPH5, EXT1, EXTL3, EYA1, EYA3, EYA4, EYS, F11, F13A1, F5,
F8, FAAH, FABP1, FABP9, FADD, FAHD1, FAM111A, FAM120C, FAM124B, FAM135B, FAM13B, FAM13C, FAM151B, FAM170B, FAM171B, FAM184B, FAM47B, FAM47C, FAM81A, FAM81B, FAN1, FANCC, FAP, FARP2, FARSB,
FAT1, FAT2, FAT3, FAT4, FAU, FBF1, FBLN1, FBLN2, FBN1, FBN2, FBN3, FBRS, FBXL13, FBXL19, FBXL6, FBXO15, FBXO40, FBXO47, FBXO7, FBXO9, FCAMR, FCGBP, FCRL1, FCRL3, FCRL5,
FCRL6, FDPS, FER1L6, FERMT1, FFAR1, FFAR4, FGA, FGD2, FGD5, FGF13, FGL2, FHDC1, FHIT, FHL1, FHOD3, FIGNL1, FIS1, FKBP8, FKBP9, FLAD1, FLG, FLG2, FLNA, FLNC, FLRT1,
FLT3, FLVCR1, FMNL1, FMO3, FMO4, FMO6P, FMOD, FMR1NB, FNDC1, FNDC8, FNDC9, FOSB, FOSL2, FOXJ3, FOXO1, FOXP1, FPGT, FPR1, FPR2, FPR3, FREM3, FRMD3, FRMD6, FRMD7, FRMPD1,
FRMPD2, FRMPD3, FRMPD4, FRY, FSIP1, FTH1P19, FTMT, FUS, FUT1, FUT2, FUT3, FXR1, FXYD7, FYCO1, FZD6, FZD7, G6PC2, GAA, GAB4, GABBR2, GABPB2, GABRB3, GAD1, GAD2, GAL3ST1,
GAL3ST4, GALNT11, GALNT13, GALNT14, GALNT3, GAN, GANAB, GAPVD1, GAREM1, GAREM2, GARIN4, GARIN5A, GARNL3, GARRE1, GART, GAS2, GAS2L2, GASK1A, GATA1, GATA2, GBP6, GCNA, GCNT3, GDAP1, GDF10,
GDF3, GDPD4, GEM, GFPT2, GFRAL, GGA2, GGCT, GGT7, GHR, GIMAP1, GIMAP5, GIMAP6, GIMAP7, GINS1, GIT1, GJA5, GJB4, GJB5, GJC1, GJD4, GK5, GLB1, GLI1, GLI2, GLI3,
GLIPR1L2, GLIS1, GLRB, GLS, GLT1D1, GLT6D1, GLYATL1, GNAL, GNAT3, GNB3, GNE, GNG4, GNLY, GNPTAB, GOLGA2, GOLGA8IP, GOLIM4, GOLM1, GON4L, GOT2, GPAT2, GPATCH3, GPC4, GPLD1, GPR108,
GPR119, GPR179, GPR31, GPR32, GPR50, GPR55, GPR78, GPRC6A, GPRIN1, GPRIN2, GPT2, GREB1, GREB1L, GRHL1, GRIA1, GRIA2, GRIA3, GRID1, GRID2IP, GRIK1, GRIK3, GRIN2A, GRIN2B, GRIN2D, GRIN3A,
GRIP1, GRK4, GRK5, GRK7, GRM2, GRM4, GRM7, GRM8, GRN, GRXCR2, GSDMC, GSDME, GSPT2, GSTO2, GTF2A1, GTF2E2, GTF3C2, GTF3C4, GTF3C5, GTSE1, GUCY1A2, GUCY2F, GZMK, H1-4, H1-5,
H2AC1, H2BC1, H3C2, HABP2, HACD3, HAL, HAT1, HAUS1, HCAR2, HCN2, HCRTR2, HDAC2, HDAC3, HDAC9, HDC, HDGFL1, HDLBP, HEATR4, HECTD1, HECTD3, HECW2, HELZ, HEMK2, HEPH, HEPHL1,
HERC1, HERC4, HHATL, HHIPL1, HHIPL2, HHLA1, HHLA2, HIRA, HIVEP1, HIVEP3, HLF, HMCN1, HMGB4, HMGCL, HMGN1, HMGXB3, HNRNPCL1, HNRNPL, HOOK1, HORMAD1, HOXA3, HOXD3, HOXD4, HPR, HPS1,
HPS4, HRC, HRH4, HS3ST1, HS3ST4, HS3ST5, HS6ST1, HTATSF1, HTR1B, HTR7, HTT, HUWE1, HYAL4, HYDIN, IAH1, IBSP, IDH3B, IDUA, IFIH1, IFNA14, IFNLR1, IFRD2, IFT122, IFT38, IGF1,
IGF2BP1, IGF2R, IGFBP2, IGFBPL1, IGFN1, IGHMBP2, IGLL1, IGSF5, IKBKB, IKZF1, IL12RB1, IL1R1, IL22RA1, IL31RA, IL33R, IL36A, IL36R, IL37, IL4R, IL7R, ILDR1, ILDR2, ING4, INHA, INHBA,
INO80, INPP5E, INSC, INSIG1, INTS1, INTS11, INTU, INVS, IPO13, IPO5, IPO9, IQCE, IQSEC1, IQUB, IRAG1, IRAG2, IRAK2, IRF2, IRF2BP1, IRS1, IRS4, ISM1, ITGA11, ITGA2B, ITGA4,
ITGA9, ITGAE, ITGAM, ITGAX, ITGB1, ITGB2, ITGB4, ITIH2, ITIH3, ITIH4, ITK, ITPR1, ITPR3, ITPRID1, ITPRID2, ITSN1, JAG1, JAK2, JAK3, JAKMIP1, JCAD, JPH1, KALRN, KANK2, KANK4,
KANSL1, KASH5, KAT6A, KAT6B, KATNB1, KATNIP, KAZN, KCNA1, KCNA2, KCNA6, KCNB1, KCNB2, KCND2, KCNG4, KCNH1, KCNH2, KCNH5, KCNH6, KCNH7, KCNJ12, KCNK1, KCNMA1, KCNN1, KCNQ3, KCNQ5,
KCNS3, KCNT1, KCNU1, KCTD10, KCTD19, KCTD8, KDM4A, KDM4B, KDM5A, KDM7A, KDM8, KDR, KHDRBS2, KHDRBS3, KHNYN, KHSRP, KIAA0319, KIAA1217, KIAA1549, KIDINS220, KIF12, KIF13B, KIF16B, KIF19, KIF2B,
KIF2C, KIF3B, KIF5C, KIF9, KIR2DL1, KIRREL1, KL, KLF12, KLRG1, KLRK1, KMO, KMT2C, KMT2D, KNG1, KNL1, KPNA4, KPNA6, KPRP, KPTN, KRABD1, KRABD3, KREMEN2, KRT10-AS1, KRT13, KRT14,
KRT2, KRT23, KRT24, KRT33A, KRT4, KRT40, KRT5, KRT71, KRT73, KRT75, KRT76, KRT77, KRT8, KRT82, KRT83, KRT8P11, KRTAP10-1, KRTAP12-3, KRTAP16-1, KRTAP22-2, KRTAP4-6, KRTAP9-4, KSR2, KY, KYNU,
L1TD1, L3MBTL1, L3MBTL3, L3MBTL4, LAG3, LAMA2, LAMA3, LAMA5, LAMB2, LAMB4, LAMC1, LAMC3, LANCL2, LARGE1, LARGE2, LARP6, LARS1, LBR, LCE2C, LCN8, LDAF1, LDB2, LDB3, LDHAL6A, LDLR,
LEKR1, LELP1, LEPR, LGALS3, LGALS9, LGALS9B, LGI2, LHFPL4, LHX4, LHX8, LIFR, LIG1, LIG3, LILRA1, LILRA2, LILRA4, LIMCH1, LINGO2, LINGO3, LIPG, LIPH, LIPK, LIPN, LMOD2, LMOD3,
LMTK2, LMX1A, LMX1B, LOC390956, LOXHD1, LPAR1, LPIN2, LPIN3, LPL, LRFN2, LRIG2, LRIT1, LRP1B, LRP2, LRP8, LRPAP1, LRRC30, LRRC32, LRRC36, LRRC37B, LRRC3B, LRRC45, LRRC4B, LRRC4C, LRRC53,
LRRC66, LRRC7, LRRC8A, LRRC8C, LRRD1, LRRIQ3, LRRIQ4, LRRK1, LRRN1, LRRN2, LRRTM4, LRTM1, LRWD1, LSM4, LSS, LTA, LTBP1, LUC7L2, LY75, LY9, LYPD4, LYRM2, LYST, MAB21L1, MAGEB1,
MAGEB2, MAGEB3, MAGEC1, MAGI3, MAMDC2, MAN2C1, MAP1A, MAP1B, MAP1LC3C, MAP2, MAP2K1, MAP3K12, MAP3K13, MAP3K14, MAP3K20, MAP3K3, MAP4, MAP4K2, MAP4K4, MAP7, MAP7D1, MAPK1, MAPK14, MAPK3, MAPK8IP1,
MAPRE1, MAPT, MARCHF7, MARK3, MARK4, MASP1, MASP2, MAST1, MAST4, MATCAP2, MATN4, MAU2, MBD2, MBD3, MBIP, MBL2, MC5R, MCM3AP, MCM6, MCM9, MCTP2, MDC1, MDN1, ME1, MECR,
MED12L, MED13L, MED15, MED23, MED24, MEF2D, MEGF10, MEGF11, MEGF6, MEGF8, MEI1, MEIS1, MEP1A, MEPE, MET, METTL13, METTL14, MEX3D, MFHAS1, MFN1, MFRP, MFSD1, MFSD2A, MGAM, MGAT4C,
MGRN1, MIA2, MIA3, MICAL2, MKRN1, MLF2, MLLT6, MLXIP, MLXIPL, MMAA, MMADHC, MMP1, MMP13, MMP16, MMP19, MMP20, MMS22L, MNAT1, MNDA, MOB3A, MOB3C, MOCOS, MON1B, MORC1, MPHOSPH8,
MPHOSPH9, MPL, MPO, MPP3, MRAP2, MRC2, MRGPRF, MRGPRX1, MRGPRX2, MROH2B, MROH7, MRPL1, MRPL13, MRPL14, MRPL38, MRPL39, MRPL4, MRTFB, MS4A10, MS4A4E, MSANTD1, MSH4, MST1, MSTN, MSX1,
MTA3, MTFR2, MTHFD1L, MTMR1, MTMR7, MTMR8, MTPAP, MUC12, MUC15, MUC16, MUC17, MUC19, MUC2, MUC5AC, MUC5B, MX1, MX2, MYBPC1, MYBPC2, MYBPH, MYC, MYF5, MYH1, MYH10, MYH11,
MYH14, MYH15, MYH2, MYH4, MYH6, MYH7, MYH8, MYL1, MYL3, MYO15A, MYO18A, MYO18B, MYO1A, MYO1B, MYO1E, MYO1F, MYO1G, MYO3A, MYO3B, MYO5B, MYO7A, MYO7B, MYOCD, MYOF, MYOM1,
MYOM2, MYPN, MYRIP, MYT1L, NAALAD2, NAB1, NACA, NADK, NADSYN1, NAP1L5, NAV1, NAV3, NBEA, NBL1, NBPF10, NCAM1, NCAPD2, NCOA5, NCOA6, NCOR2, NCR2, NDRG4, NDST4, NDUFB9, NDUFS7,
NEB, NECAB1, NECTIN2, NEDD4, NEDD4L, NEFL, NEFM, NEK10, NELL1, NELL2, NEO1, NEUROD4, NEXMIF, NFASC, NFAT5, NFIL3, NHLRC3, NHSL1, NHSL3, NIBAN1, NIN, NIPAL1, NIPAL4, NISCH, NKAIN2,
NKAIN3, NLGN3, NLRC3, NLRC4, NLRP1, NLRP11, NLRP12, NLRP13, NLRP14, NLRP3, NLRP4, NLRP5, NLRP8, NLRP9, NMBR, NMRK1, NMT1, NOBOX, NOC2L, NOD1, NOD2, NOL8, NOS1, NOS3, NOTCH2,
NOTCH2NLA, NOVA1, NOX4, NPAT, NPC1, NPC1L1, NPFFR2, NPHP4, NPHS1, NPTX2, NPVF, NPW, NPY2R, NQO2, NR0B2, NR2E1, NR3C2, NR4A1, NR4A2, NR5A2, NRAP, NRG1, NRGN, NRXN1, NRXN3,
NSD2, NSF, NSMAF, NSUN2, NSUN3, NT5DC3, NTN3, NTNG1, NTRK3, NTSR1, NUCB2, NUCKS1, NUDT19, NUMA1, NUMB, NUP155, NUP205, NUP210, NUP210L, NUP62, NWD1, NXF1, NXPE1, NXPE4, NYAP2,
NYNRIN, OAS2, OBSCN, OC90, OCA2, ODAD2, OGA, OGDH, OGDHL, OGT, OIT3, OLFM3, OLR1, OPCML, OPLAH, OPN5, OR10A4, OR10A5, OR10A7, OR10AG1, OR10G4, OR10G7, OR10H1, OR10J3, OR10J5,
OR10P1, OR10S1, OR11H6, OR11L1, OR12D2, OR13F1, OR13G1, OR14A2, OR14J1, OR1B1, OR1J2, OR1J4, OR1L6, OR1N1, OR1N2, OR2A12, OR2A5, OR2AT4, OR2B3, OR2B6, OR2F1, OR2F2, OR2J1, OR2L13, OR2L1P,
OR2L3, OR2M2, OR2M5, OR2T10, OR2T6, OR2W3, OR2Z1, OR3A2, OR3A3, OR4A15, OR4A5, OR4C13, OR4C15, OR4C3, OR4F15, OR4K17, OR4K2, OR4K5, OR4N2, OR4N4, OR4N5, OR4Q3, OR4X2, OR51B2, OR51B4,
OR51E1, OR51E2, OR51F1, OR51F2, OR51H1, OR51I2, OR51J1, OR51S1, OR51V1, OR52A1, OR52A4P, OR52B4, OR52K1, OR52K2, OR52M1, OR52N1, OR52N2, OR56A1, OR5A1, OR5AK2, OR5B12, OR5B2, OR5D13, OR5D18, OR5H1,
OR5H14, OR5H2, OR5H6, OR5K1, OR5M3, OR5P2, OR5T2, OR5W2, OR6B1, OR6C4, OR6K2, OR6M1, OR6P1, OR6X1, OR6Y1, OR7D2, OR7E24, OR7E5P, OR8B2, OR8B3, OR8B8, OR8D1, OR8D2, OR8D4, OR8J1,
OR8K1, OR8U1, ORC4, OSBPL3, OSGIN2, OSTC, OTOA, OTOF, OTOG, OTOGL, OTOP2, OTUD3, OTUD6A, OTUD7A, OVCH2, OVGP1, OXGR1, OXSM, P2RX4, P4HA1, PABPC1L, PADI1, PADI3, PADI4, PAH,
PAIP1, PAK4, PAK5, PALS2, PAOX, PAPLN, PAPOLG, PAPPA, PAPPA2, PAPSS2, PAQR4, PARD3, PARL, PARP10, PARP14, PARP9, PASK, PAX1, PAX5, PAX8, PAXIP1, PBX1, PBXIP1, PC, PCDH11X,
PCDH11Y, PCDH15, PCDH18, PCDHA1, PCDHA10, PCDHA11, PCDHA12, PCDHA13, PCDHA2, PCDHA3, PCDHA4, PCDHA5, PCDHA6, PCDHA7, PCDHA8, PCDHA9, PCDHAC1, PCDHAC2, PCDHB2, PCDHB5, PCDHB7, PCDHGB4, PCED1B, PCIF1, PCLO,
PCM1, PCNT, PCNX1, PCNX2, PCNX3, PCSK5, PDCD11, PDE10A, PDE1A, PDE1C, PDE3B, PDE4C, PDE4DIP, PDE5A, PDE7B, PDGFRB, PDP1, PDSS2, PEF1, PEG3, PELP1, PER1, PEX1, PFKFB3, PGAP2,
PGD, PGK2, PHETA1, PHF2, PHF21A, PHF24, PHF8, PHIP, PHKA1, PHLDB1, PHLDB2, PHLPP1, PI16, PIF1, PIGN, PIGO, PIGR, PIGZ, PIK3C2B, PIK3C2G, PIK3CB, PIKFYVE, PIP4K2C, PIRT, PITPNM2,
PITRM1, PIWIL1, PKD1L1, PKD1L2, PKD1L3, PKD2L2, PKDREJ, PKHD1, PKHD1L1, PKN3, PKP2, PLA1A, PLA2G12B, PLA2G4E, PLA2G4F, PLA2R1, PLB1, PLCB4, PLCE1, PLCG1, PLCH1, PLCL2, PLD1, PLD5, PLEC,
PLEKHF2, PLEKHG4B, PLEKHH2, PLEKHM3, PLG, PLIN4, PLOD1, PLPP3, PLPP5, PLPPR1, PLXNA1, PLXNA4, PLXNB2, PLXNB3, PLXNC1, PM20D1, PNLIP, PNPLA6, PODNL1, PODXL2, POGLUT2, POGZ, POLB, POLE, POLN,
POLR1D, POLR2A, POM121L12, POMT2, PON1, POPDC2, POTEG, POU2AF1, POU4F1, POU4F2, POU5F1, POU5F2, POU6F1, PPFIA2, PPFIBP2, PPIA, PPIAL4G, PPIG, PPIP5K2, PPM1H, PPM1N, PPP1CA, PPP1R16B, PPP1R26, PPP1R7,
PPP1R9A, PPP2R1A, PPP2R5A, PPP6R2, PPRC1, PRAG1, PRAMEF12, PRB1, PRB2, PRB4, PRCP, PRDM6, PRDM9, PREX2, PRF1, PRG4, PRICKLE1, PRICKLE2, PRIM1, PRIM2, PRKAA2, PRKCG, PRKCQ, PRLR, PRM3,
PRMT3, PRMT8, PRODH2, PROM1, PROM2, PROS1, PROX1, PRPF6, PRPSAP2, PRR14, PRR23A, PRRC2B, PRRT1, PRUNE2, PSAT1, PSD2, PSD3, PSD4, PSG1, PSG11, PSG2, PSG3, PSG4, PSG6, PSMA2,
PSMA4, PSMB6, PSMB8, PSMC1, PSMD8, PSME4, PSMG1, PTCH1, PTCH2, PTCHD3, PTER, PTGR3, PTN, PTP4A3, PTPN12, PTPN13, PTPN14, PTPN18, PTPN3, PTPN7, PTPRA, PTPRB, PTPRC, PTPRD, PTPRE,
PTPRF, PTPRG, PTPRH, PTPRK, PTPRN2, PTPRS, PTPRT, PTPRZ1, PTX4, PUM1, PURG, PUS7L, PWP2, PWWP3B, PXDNL, PXN, PXYLP1, PYGB, PYGM, PYGO1, PYROXD1, QARS, R3HDM1, RAB11FIP1, RAB11FIP4,
RAB11FIP5, RAB17, RAB36, RAB3IP, RAB7A, RABGAP1L, RAD54L2, RAE1, RAG2, RANBP1, RANBP17, RAPGEF1, RARA, RARS2, RASEF, RASGEF1C, RASGRP4, RASSF2, RASSF6, RASSF9, RAVER1, RB1, RB1CC1, RBFA, RBFOX1,
RBMS2, RBMXL2, RBMXL3, RBP3, RBPMS2, RC3H1, RCAN1, RCAN3, RCC1, RDH10, RECK, RECQL4, REG1A, REG4, RERGL, RET, REV3L, REXO1, RFNG, RFPL2, RFTN1, RFX3, RFX6, RGP1, RGS12,
RGS14, RGS3, RGS4, RGS5, RGS6, RGS7, RHBDF2, RIC3, RIF1, RIMBP2, RIN2, RIPOR3, RIPPLY3, RMDN2, RMI2, RMND5A, RNASE11, RNASE13, RNASET2, RND1, RNF20, RNF207, RNF213, RNF43, RNGTT,
RNPC3, ROBO2, ROBO4, ROCK1, ROCK2, ROPN1B, ROR2, RORB, ROS1, RP1, RP1L1, RPAP2, RPH3A, RPL4, RPL7, RPS2, RPS6KA4, RPS6KA6, RPS6KB1, RPTN, RRBP1, RRM2, RRP12, RRP7A, RSAD1,
RSAD2, RSF1, RSPH1, RSPH10B2, RTL1, RTL4, RTN3, RUNDC3A, RUNX1T1, RUNX2, RXYLT1, RYR1, RYR2, RYR3, SACK1B, SACK1C, SACK1D, SACK1H, SALL1, SALL3, SALL4, SAMD3, SAMD4B, SAMD9, SATB1,
SBNO2, SCAF4, SCAND3, SCAP, SCAPER, SCARA5, SCARF1, SCFD2, SCGN, SCN10A, SCN11A, SCN1A, SCN4A, SCN5A, SCN7A, SCN9A, SCNN1A, SCNN1G, SCP2, SCRIB, SCUBE1, SDC2, SDC4, SDHA, SDK1,
SDK2, SEC13, SEC14L5, SEC16B, SEC24B, SEC31A, SECISBP2, SELE, SELENOP, SELP, SEMA4A, SEMA4F, SEMA6C, SEMG1, SEMG2, SENP3, SENP6, SENP7, SEPTIN6, SERINC2, SERPINA3, SERPINB11, SERPINB2, SERPINB5, SERPINB7,
SERPINC1, SERPINI2, SETBP1, SETX, SEZ6, SF1, SFTPB, SGK2, SH3BGR, SH3BGRL3, SH3BP1, SH3BP5L, SH3RF3, SH3TC1, SHANK2-AS3, SHB, SHC3, SHE, SHF, SHISAL1, SHROOM2, SHROOM3, SI, SIAE, SIGLEC14,
SIGLEC16, SIGLEC7, SIGLEC9, SIM1, SIMC1, SIPA1L2, SIPA1L3, SIRPG, SIX4, SKAP2, SKIC2, SLAMF6, SLC10A3, SLC12A7, SLC13A1, SLC15A1, SLC15A3, SLC16A12, SLC17A1, SLC17A2, SLC17A8, SLC18A1, SLC1A7, SLC22A1, SLC22A10,
SLC22A11, SLC22A14, SLC22A25, SLC22A6, SLC22A7, SLC24A3, SLC24A4, SLC25A12, SLC25A17, SLC25A24, SLC25A45, SLC26A1, SLC26A5, SLC26A8, SLC27A6, SLC28A3, SLC2A10, SLC2A4, SLC30A10, SLC30A2, SLC30A6, SLC30A8, SLC31A1, SLC35D3, SLC35F4,
SLC35H1, SLC39A12, SLC39A14, SLC39A4, SLC41A1, SLC43A1, SLC44A5, SLC4A10, SLC4A3, SLC5A5, SLC5A9, SLC61A1, SLC6A16, SLC6A4, SLC7A2, SLC7A8, SLC8A1, SLC8A3, SLC9A2, SLC9A4, SLC9A7, SLC9C1, SLC9C2, SLCO1A2, SLCO1B1,
SLCO1B7, SLF1, SLFN13, SLIT2, SLITRK1, SLITRK3, SLITRK4, SLX4, SMAD3, SMAP2, SMARCA5, SMARCAL1, SMARCE1, SMG1, SMG8, SMPDL3B, SMYD4, SNAP47, SNAP91, SNAPC4, SNCAIP, SNCG, SNED1, SNPH, SNRK,
SNRNP200, SNRNP27, SNRPB, SNTG1, SNX27, SNX31, SNX6, SNX7, SNX8, SNX9, SOBP, SOCS6, SOHLH1, SORBS1, SORBS3, SORCS1, SORCS3, SORL1, SOX9, SP100, SP110, SP140, SP140L, SP8, SPACA7,
SPAG11B, SPAG17, SPAG4, SPAG5, SPAG6, SPATA16, SPATA21, SPATA22, SPATA3, SPATA4, SPATS2, SPATS2L, SPDYA, SPDYC, SPDYE3, SPECC1L, SPEG, SPEN, SPG11, SPHKAP, SPIB, SPICE1, SPIDR, SPINK4, SPINK5,
SPMIP8, SPOCD1, SPRY2, SPRYD3, SPRYD7, SPTAN1, SPTB, SPTBN4, SPTBN5, SRCAP, SRGAP2, SRGAP3, SRL, SRP14, SRPK2, SRPRB, SRPX2, SRRM1, SRRM2, SRRM4, SSB, SSR4, SSTR1, SSTR3, SSX9P,
ST18, ST3GAL5, STAB1, STAB2, STAC3, STARD3, STARD6, STARD8, STARD9, STC2, STEAP4, STK11IP, STK31, STMN2, STOX1, STRBP, STRC, STRN4, STX17, STXBP2, STXBP5L, STYXL2, SULF1, SULT2A1, SUPT5H,
SUPT6H, SUSD1, SV2B, SVEP1, SVIL, SVOPL, SYCP2L, SYNDIG1, SYNDIG1L, SYNE1, SYNGAP1, SYNGR4, SYT10, SYT16, SYT4, SYT6, SYT8, TACC1, TACC2, TAF1C, TAF1L, TAF4, TANC1, TAOK1, TAS1R1,
TAS2R14, TAS2R16, TAS2R60, TAS2R9, TATDN1, TBC1D15, TBC1D17, TBC1D2, TBC1D23, TBC1D24, TBC1D26, TBC1D28, TBC1D5, TBC1D8, TBPL2, TBX3, TCERG1, TCF12, TCF25, TCF7L2, TCHH, TCHHL1, TCHP, TCL1B, TCP10L,
TCP11, TDG, TEKT1, TEKT3, TENM2, TENM4, TENT5D, TEP1, TERB1, TET2, TET3, TEX10, TEX11, TEX13A, TEX15, TEX2, TFAP2A, TFAP2B, TFAP4, TFEC, TFPI, TFR2, TG, TGFB1I1, TGM1,
TGM6, TGM7, TH, THBD, THBS1, THBS3, THEM4, THEMIS, THOC1, THRAP3, THSD4, THSD7B, THUMPD1, TIAM1, TIE1, TIMM44, TIMM50, TINAG, TJP2, TLE1, TLE4, TLL1, TLN2, TLR3, TLR4,
TLR7, TLR8, TM4SF20, TM6SF2, TMBIM6, TMC3, TMC4, TMC5, TMCO5A, TMEM119, TMEM121B, TMEM130, TMEM132A, TMEM132B, TMEM132C, TMEM132D, TMEM144, TMEM151A, TMEM168, TMEM170B, TMEM178A, TMEM184A, TMEM200A, TMEM212, TMEM255A,
TMEM255B, TMEM38A, TMEM38B, TMEM39A, TMEM39B, TMEM52B, TMEM54, TMPRSS11E, TMPRSS13, TMPRSS15, TMPRSS3, TMPRSS6, TMPRSS7, TMPRSS9, TMT1B, TNFRSF10A, TNFRSF11B, TNFRSF14, TNFRSF21, TNFSF14, TNFSF18, TNIK, TNIP1, TNKS, TNMD,
TNN, TNNT3, TNPO3, TNR, TNRC18, TNRC6C, TNS1, TNS2, TNS4, TNXB, TOGARAM1, TONSL, TOR1AIP2, TOR3A, TOX, TP53, TP53BP1, TP53TG5, TP63, TP73, TPH1, TPH2, TPO, TPR, TPRX1,
TPSD1, TPTE, TRAK1, TRAK2, TRANK1, TRAPPC10, TRAPPC3L, TRAT1, TREM2, TREML2, TRERF1, TRH, TRHDE, TRHR, TRIM14, TRIM21, TRIM3, TRIM37, TRIM42, TRIM45, TRIM55, TRIM58, TRIM66, TRIM9, TRMT44,
TROAP, TRPC5, TRPC6, TRPM2, TRPM4, TRPM5, TRPM6, TRPV5, TRRAP, TRUB2, TSC2, TSC22D2, TSGA10IP, TSHR, TSHZ3, TSPAN13, TSPAN8, TSPOAP1, TSR2, TSSK1B, TTBK1, TTC12, TTC16, TTC21B, TTC23,
TTC3, TTC31, TTC6, TTC7A, TTC8, TTC9, TTI1, TTLL10, TTLL2, TTLL5, TTLL9, TTN, TUB, TUBA3D, TUBA4A, TUBB3, TUBGCP2, TULP2, TUT4, TUT7, TWF2, TXLNB, TYRO3, UBAP2, UBAP2L,
UBASH3A, UBE2U, UBFD1, UBN2, UBQLN3, UBQLNL, UBXN6, UCMA, UCP2, UFSP1, UGCG, UGDH, UGT1A10, UGT3A2, ULK1, ULK2, UNC119, UNC13B, UNC13C, UNC13D, UNC5C, UNC5D, UNC79, UNC80, UNKL,
UPP2, URB1, URGCP, UROC1, USH1C, USH2A, USP1, USP15, USP17L2, USP3, USP34, USP35, USP36, USP6, UTP14A, UTP14C, UTP18, UTRN, UVSSA, VANGL2, VAT1L, VAV1, VAV2, VCAM1, VCAN,
VDAC2, VEGFC, VGLL2, VIRMA, VMA22, VNN1, VNN2, VPS13A, VPS13D, VPS50, VPS54, VSIG10, VSNL1, VSTM2A, VTCN1, VWA1, VWA3A, VWA5B1, VWCE, VWDE, VWF, WAS, WDFY4, WDPCP, WDR19,
WDR33, WDR36, WDR44, WDR5, WDR6, WDR72, WDR83, WDR87, WEE2, WFDC11, WNK2, WNK4, WNT5A, WRN, WT1, WWP1, XAB2, XDH, XIRP2, XKR4, XKR7, XKR9, XKRX, XPNPEP1, XPR1,
XYLT1, YARS1, YBX3, YIPF1, YLPM1, YME1L1, YY1AP1, ZBBX, ZBTB20, ZBTB45, ZBTB7A, ZC2HC1B, ZC3H12A, ZC3H14, ZC3H15, ZC3H18, ZCCHC2, ZCCHC7, ZDBF2, ZDHHC17, ZDHHC24, ZEB1, ZER1, ZFHX4, ZFP3,
ZFP64, ZFPM2, ZFR, ZHX2, ZIC4, ZIM2, ZKSCAN2, ZKSCAN5, ZKSCAN8, ZMAT1, ZMIZ1, ZMYM4, ZMYND10, ZMYND15, ZNF133, ZNF136, ZNF142, ZNF148, ZNF155, ZNF157, ZNF160, ZNF169, ZNF18, ZNF181, ZNF185,
ZNF208, ZNF227, ZNF229, ZNF235, ZNF253, ZNF257, ZNF263, ZNF266, ZNF28, ZNF283, ZNF287, ZNF292, ZNF296, ZNF30, ZNF300, ZNF304, ZNF318, ZNF320, ZNF334, ZNF343, ZNF35, ZNF366, ZNF382, ZNF384, ZNF410,
ZNF423, ZNF426, ZNF430, ZNF432, ZNF440, ZNF451, ZNF462, ZNF479, ZNF488, ZNF490, ZNF492, ZNF510, ZNF514, ZNF516, ZNF528, ZNF534, ZNF536, ZNF541, ZNF560, ZNF562, ZNF563, ZNF564, ZNF565, ZNF567, ZNF568,
ZNF570, ZNF574, ZNF585A, ZNF585B, ZNF592, ZNF600, ZNF607, ZNF609, ZNF620, ZNF628, ZNF638, ZNF655, ZNF66, ZNF664, ZNF669, ZNF679, ZNF681, ZNF683, ZNF704, ZNF725P, ZNF74, ZNF76, ZNF764, ZNF773, ZNF775,
ZNF780B, ZNF786, ZNF8, ZNF804A, ZNF804B, ZNF831, ZNF835, ZNF845, ZNF85, ZNF860, ZNF90, ZNF99, ZP1, ZPLD1, ZSCAN10, ZSCAN5C, ZSWIM3, ZSWIM8, ZYX, ZZEF1
